TIGD6 (tigger transposable element derived 6)
Homo sapiens, ChEA3, Enrichr query co-occurrence library

Content: the 300 genes that most often appear with the factor in gene lists submitted for enrichment analysis

Co-occurring genes (299):
EGR1, HHAT, NCOA3, PXDN, BHLHE40, SERPINB8, CXCL8, HOOK2, CREB5, AURKB, EGFR, MELTF, RUNX1, SMIM29, THBS1, PPP1R15A, PITRM1, CTDSP2, DDR2, TRAF3, CELSR1, EFNA2, RNASE12, SLC26A2, NRP1,
TPM1, ADGRV1, COLEC11, KNL1, DDIT4, ARID5B, PHLDA1, SETBP1, TLE4, PDE4DIP, SRCAP, JUN, LGALS12, SPEF2, BTG2, MLF2, PCDHB16, GDF15, MAML3, DAAM1, PRKCE, HMGXB3, VSIG2, CADPS2, FANK1,
DPYSL2, DNPEP, FEM1C, CYP21A2, DUSP5, HOOK1, ERRFI1, STC2, NEURL1, DHX8, POLR1G, NCAM1, LPP, CDKN1A, AHNAK, SOS2, LCOR, ATP2B4, KLF6, PTP4A3, AKAP13, TNS3, ITM2C, KLF4, SYNPO,
ZNF516, LRIG1, PRNP, FNDC3B, CPA4, SYNM, HOOK3, ITGB1, NDRG1, DNAJC28, SLC7A11, DUSP4, OSER1, DUSP12, TGIF1, PRKCSH, POPDC1, TP53INP1, SLC46A1, ARHGEF3, SH3PXD2A, CHD6, PIGU, ZMIZ1, MAN1A1,
FANCA, SERPINE1, DLEC1, ETS1, PPP1R9B, PLK2, TRPM2, MYO10, IRS1, PHC2, SLC7A5, ANXA2, MEIS1, RPTOR, PDE4D, IER3, SPRED2, NELL2, DNAJB4, TGOLN2, ZFHX3, FGFR1, FYN, FOS, IL6ST,
ST3GAL1, CEMIP2, DENND2B, DUSP10, ATF3, CDK6, KRCC1, KCNMA1, SYNE2, CFLAR, AQP3, CXCL10, FRMD4B, VGLL4, GADD45A, MXD1, UPP1, ZNF608, ARHGAP42, GADD45B, KLF7, RBM47, DMTF1, PRKCH, MAST4,
STK24, MTCL2, C5, CBFA2T2, NABP1, FRMD4A, JAG1, HYAL1, PDLIM7, CEMIP, RIN3, LMNA, STK40, SEMA3C, CCND1, SC5D, LYST, RREB1, THRB, FBXL17, VEGFA, PDGFRB, IFIT2, FN1, BTF3P11,
PLPPR3, ALDH3B1, GOLGA1, RAP2B, SSH1, HIPK2, SERPINH1, TANC2, PGF, LMO7, ASAP1, TRPS1, NPHP1, SIRPA, PDLIM5, APOLD1, ENC1, MBNL2, ZNF250, ELAPOR1, WBP1L, PLXNA4, MIDEAS, AFF3, MRTFA,
ID1, IGF1R, CPEB4, RNF145, RETREG1, NCALD, MTSS1, VDR, SLC8A1, ABLIM3, STK17A, MLPH, CCN1, NFIA, NFIB, SASH1, SOX9, FUT8, ARB2A, LRP12, MYOF, EPB41L4A, AHNAK2, ZEB2, BBS12,
ANTXR2, PVR, AKAP12, MPRIP, FAM114A2, SLC38A2, TNFAIP8, SEMA5A, KRT80, SH2B3, TFPI, KCNMB3, FNIP2, TGFBR3, CUX1, FOXP1, EMP1, FOSB, TGFBR2, PRDM1, NF1, ZFP36L1, ADAMTS6, MYC, SGMS1,
NIBAN1, KMT2C, NAPSA, IRF7, DUSP6, ZFP36L2, KANK1, DLGAP4, PTGS1, SLC2A3, MPP2, PRSS23, CITED2, AKAP6, ID2, AHR, EDN1, SMAD7, DKK1, IFT70A, NR3C1, RGS3, LYPD6B, HEY1, SZT2,
ERMAP, SDK1, CPEB2, ITPR2, PCSK6, IRS2, CDK17, SRGAP1, ITGB2, CDC27, RASA1, MYH9, TRIB1, IL1RAP, HBEGF, ZNF214, PDPK1, IQSEC1, INPP5A, SRGAP3, AKT3, CASP8, PFKFB3, PTPRJ
